Chondrocalcinosis
Homo sapiens, Enrichr library GeDiPNet 2023

Set type: genes associated with a disease
Resource: http://gedipnet.bicnirrh.res.in/

Genes (21):
ALPL ANKH AP2S1 ATP7A ATP7B CDC73 CLCNKB FXYD2 GCM2 GNA11 HFE KCNJ1 LMNA MEN1 NOTCH3 PDGFRB POMC SLC12A1 SLC12A3 TNFRSF11B WRN
